# intermediate stratum of r5Tr

Organism: Mus musculus
Source: Enrichr library Allen Brain Atlas
Set type: genes expressed above or below the brain average in a brain structure
Resource: http://www.brain-map.org/

Up-regulated or higher (301):
KIAA0586, Dcun1d4, Muc5b, Nr2c2ap, Tigd4, Eif5, Fchsd2, Calcb, Nrf1, Ermp1, Rnd2, Ube2r2, Cdx4, Rnaseh2a, Mrps2, Lsm3, Washc3, Lpcat2, Atp5mf, Nap1l4, Esyt1, Lysmd1, Nherf2, Atp1b4, Hoxc10,
Zc3hc1, Epc2, Rnaseh2c, Npas3, Sgca, Lyzl6, Galnt12, Atic, S1pr2, Slc9d1, Ruvbl2, Itga3, Gem, Surf2, Gpr107, Cep290, Ephb2, Als2cl, Tmem207, Kcnmb1, Trex2, Ptcd2, Scrn2, Rgp1, Ccdc117,
Chpf, Nsd1, Slc27a2, Wdr5b, Tnni1, Elmod2, Vipr2, Ca1, Tyms, Ing3, Sall4, Golt1a, Gp6, ZNF502, Glis2, Lrrc61, Zmym1, Mrps22, Aanat, Hspb2, Zbtb1, P2rx6, Aktip, Kcnj1, Blmh,
Senp5, Lrrc27, Prmt1, Zfp511, Ddx52, Mrpl46, Qtrt2, Mto1, Creb3l2, Tsks, Dipk1a, Ino80d, Rpain, Ms4a5, Cdx2, Nup54, Vsx1, Fmo3, Acbd3, Fastkd1, Tnk2, Pappa, Mrm1, Hoxc11, Ccdc68,
Ttbk2, Ttk, Cpvl, CST9L, Spink5, M6pr, Fbxo5, Dcaf10, Tti2, Phox2b, Khk, Scaper, Capn2, Galr2, Rfk, Cisd2, Tbc1d2b, Nr1h2, Sftpc, Zfp354b, Slc6a4, ZNF449, Ccna2, Cdkl1, Fbln7, Rpl37,
Scrib, Crygb, Ooep, Ppl, Ttc12, Stk31, Phf6, C3ORF62, Traf1, Fes, Tmem87a, Or4c3, Gpr137, Six6, Fbxo7, Itpr3, Ublcp1, Mrgprf, Pomt1, Cdk2ap1, Itga9, Itpr2, Cd151, C5ORF47, Plcd4,
Syt3, Crebl2, Gmpr, Dmrt3, Gsdmd, Lsm4, Tmem80, Sec14l4, Gpsm1, Syncrip, Sv2c, Lsg1, Jakmip2, Siah3, Rassf4, P2ry2, Adamts3, Slc7a7, Pigb, Sgcd, Neurog3, Kcnd1, Cyb5r2, Glra4, Vwa2,
Pigz, Nkrf, Wdr81, C9ORF173, Pstk, Casp14, Blvra, Art5, Tigd3, Stat3, Asb14, Chat, Scgb3a1, Rbak, ZNF519, Cyp7a1, Rad1, Gstm3, Lipe, Tpra1, Eral1, Gne, Epm2a, Ptprcap, Spdya,
ZNF444, Serpine1, MAGEA11, Med4, Sdf2, Fermt3, P2rx5, Zbtb25, Smad6, Alms1, Ppig, Mrpl10, Btbd2, Dtwd2, Dgcr2, Cenpl, Tyw2, Slco2b1, Saxo6, Batf, Mrps35, Pigo, Dnajc25, Eda2r, Gpc2,
C11ORF73, Hdx, Pfn3, Tmem86b, Pax8, Agps, Adam9, Aoc2, Idua, KIAA0430, Col14a1, Gga3, Zdhhc1, Il7, Acad11, Ndufs6, Bcl2, Trim72, Sit1, Tmem102, Hjurp, Slbp, Tubb4a, Trarg1, Dis3l,
Entpd3, Yars1, Or13g1, Sec31a, Tatdn1, Best2, Gmnn, Tm2d1, Gadd45gip1, Serpina12, Cyp2u1, B3galt5, Gsc, Dis3, Scamp1, Asah2, Comtd1, LOC390937, Cdc25c, Shisal2b, N4bp2, Tekt5, Glb1l, Ddx51, Eci2,
Krt13, Zfp654, Crygn, Bnc2, Pcbp3, Mtap, Nod1, Urb2, Hmgxb4, Mrpl22, Popdc3, Mogs, Sowahd, Bcas1, Rpp30, Gpr157, Svip, Parva, Tmem81, Ubr1, Mrpl47, Fam120b, Cd109, Gpaa1, Kcnq4

Down-regulated or lower (300):
1700024G13Rik, Abcb7, Acrv1, Acsl4, Acss1, Actl7b, Adsl, Aebp1, Agmo, Alg3, Alg9, Alkbh7, Alox12, Ankrd44, Apobec4, Aqr, Arl4a, Arpc2, Aspn, Bex4, Bpifa3, Bpifb2, C11ORF85, C11ORF91, C16ORF96,
C1qtnf2, C1qtnf3, C2ORF73, C3ar1, C3ORF52, C4ORF36, C8ORF76, Casp2, Casp7, Catsperg2, Ccl25, Ccn1, Ccr8, Cd19, Cd300e, Cd79a, Cdc6, Cdh1, Cdk5, Cep57l1, Ces4a, Cldn4, Cnot6l, Cntnap3, Col18a1,
Col8a1, Col8a2, COMMD3-BMI1, Cpne2, Crip1, Crybb2, Csf2ra, CSHL1, Ctla4, Ctsg, Ctsh, Cwf19l1, Cybb, CYP4F12, Cyp7b1, Cyyr1, Dapk1, Dapk2, Dennd10, Dmbt1, Dnase1l3, Dscam, Eif4ebp1, Enpp3, Epha2,
Epor, Epsti1, F3, Fam107a, Fam181b, Fancb, Fancc, Fancl, Fbxw4, Fcer1g, Fer1l5, Fermt1, Ffar3, Fos, Foxf2, Frmpd2, Fsd2, Fshr, Fxyd1, Garin1b, Gemin4, Glce, Gldc, Gpr142, Gpr146,
Gpr15, Gpx7, Gsg1, Gzma, H13, Hk3, Hoxb1, Hrh4, Hyal4, Icam2, Igfbp1, Il16, Jund, Kcne3, Kcne5, Kcng3, Kirrel2, Klf4, Klrb1, Krt18, Krt40, Lama4, Lamp3, Lax1, Lcn10,
Lcn6, Llgl2, LOC100129924, Lrrc15, Lrriq4, Lrrk2, Lsr, Ltbp2, Lzic, Maob, Map4k1, Marveld1, Mcfd2, Mcm3, Meig1, Mettl22, Micos10, Mpped2, Mpzl3, Mrgprx2, MRGPRX4, Mrpl14, Msl1, Msx1, Myo1e,
Myod1, Myom3, Necap2, Nemp1, Neurl2, Nfkbil1, Nos3, Npas2, Npff, Nsmce4a, Nubp2, Olah, OR1L6, Or4k2, Or51d1, Or52i2, OR5J2, Osbpl3, Osgep, Osr1, Pcca, Pcdhga6, Pcdhga7, Pck2, Pdcd1lg2,
Pdx1, Pgap1, Pla1a, Plb1, Pnliprp2, Pnma2, Polr1g, Polr3f, Pon2, Ppil6, Pprc1, Prox1, Prr14, Prrc1, Prss57, Ptcra, Rangrf, Rassf1, Rbbp8, Rbm39, Rbm4b, Rcn3, Rdh5, Rgl3, Rgma,
Rgs8, Ripor2, Rnf2, Rtl6, Rtp2, Sap30bp, Sar1a, Scarf1, Scn7a, Selenov, Sema3b, Sema3g, Sergef, Serpina7, Serpinb11, Sh3bp2, Sh3yl1, Slc12a7, Slc14a2, Slc1a3, Gda, Slc25a18, Slc25a35, Slc25a38, Slc26a11,
Slc35f4, Slc39a1, Slc46a2, Slc47a1, Slc4a1ap, Slc66a2, Slc6a14, Slc6a16, Slc9a3, Slco2a1, Smad2, Smagp, Smc1b, Smtn, Smtnl2, Snx33, Spint1, Spns3, Srpx2, Srsf9, Ssr3, Stoml3, Suclg2, Sult1c2, Syce1,
Syt8, Sytl4, TAS2R16, Tbc1d16, Tbc1d21, Tcp11l2, Tdp1, Tent5b, Tfap2d, Tmem119, Tmem164, Tmem168, Tmem179b, Tmem237, Tmem47, Tmem95, Tom1, Tom1l1, Tpsg1, Traf4, Trpc3, Trpc7, Tspan10, Ttll6, Twist2,
Txndc12, Txndc2, Txnip, Ucma, Ugt2a2, Uhrf1, Ulbp1, Unc5d, Unk, Utp23, Vax1, Vwa3a, Wdr64, Xpo1, Zbtb2, Zbtb8a, Zbtb8b, Zdhhc23, Zfp354a, Zfp551, Zfp641, Zfp865, ZNF286A, ZNF7, Zpld1
